Mterf family (MTERF)
Drosophila melanogaster, FlyBase gene groups

Identifier: FBgg0002110

Members (4):
- CG15390 (uncharacterized protein)
- mTTF (mitochondrial transcription termination factor)
- mTerf5 (mitochondrial transcription termination factor 5)
- mTerf3 (mitochondrial transcription termination factor 3)
